MRGPRX1 agonist 1
Homo sapiens, Probes & Drugs

Targets (4):
- MRGPRX1 (MAS related GPR family member X1): agonist; biochemical pActivity 7.3; cellular pActivity 7.3
- OPRD1 (opioid receptor delta 1): binding agent; biochemical pActivity 5.61
- OPRK1 (opioid receptor kappa 1): binding agent; biochemical pActivity 4.92
- OPRM1 (opioid receptor mu 1): binding agent; biochemical pActivity 5.43
